PQLC1
Homo sapiens, miEAA, NPInter mature

microRNAs (34):
- hsa-miR-103a-2-5p
- hsa-miR-107
- hsa-miR-1226-3p
- hsa-miR-1276
- hsa-miR-1286
- hsa-miR-1323
- hsa-miR-146a-3p
- hsa-miR-146b-3p
- hsa-miR-151a-3p
- hsa-miR-181a-3p
- hsa-miR-181b-5p
- hsa-miR-181c-3p
- hsa-miR-181d-5p
- hsa-miR-1908-5p
- hsa-miR-1972
- hsa-miR-3065-3p
- hsa-miR-3130-3p
- hsa-miR-3157-5p
- hsa-miR-3184-5p
- hsa-miR-330-3p
- hsa-miR-423-3p
- hsa-miR-4262
- hsa-miR-4282
- hsa-miR-509-3-5p
- hsa-miR-509-3p
- hsa-miR-510-5p
- hsa-miR-513a-3p
- hsa-miR-520g-3p
- hsa-miR-520h
- hsa-miR-548o-3p
- hsa-miR-637
- hsa-miR-650
- hsa-miR-7153-5p
- hsa-miR-885-3p
